Cell type: CD8 T cells, Brain
Species: Homo sapiens
Database: singleCellBase
Subtypes: Memory CD8 T cells
Papers: Transcriptomic and clonal characterization of T cells in the Human central nervous system
Tissue: Brain

Markers, PMID 32948672 (12):
GZMM, LGALS1, CXCR6, NKG7, GZMA, PDCD1, CD69, PRDM1, GZMK, CCL4, LGALS3, CCL5
